Organism: Gallus gallus
Source: miEAA, GO Annotations indirect mature

microRNAs (1):
gga-miR-16-5p

microRNA set: negative regulation of cellular pH reduction (GO:0032848)
